# smooth muscle contraction

Organism: Canis lupus familiaris
Source: Gene Ontology annotations
Aspect: biological process
Evidence codes: IEA electronic annotation; TAS traceable author statement

A process in which force is generated within smooth muscle tissue, resulting in a change in muscle geometry. Force generation involves a chemo-mechanical energy conversion step that is carried out by the actin/myosin complex activity, which generates force through ATP hydrolysis. Smooth muscle differs from striated muscle in the much higher actin/myosin ratio, the absence of conspicuous sarcomeres and the ability to contract to a much smaller fraction of its resting length.

Genes annotated directly (1):
- MAPK14 (mitogen-activated protein kinase 14): involved in, TAS PMID:9688607

Genes annotated directly: involved in, IEA (6):
- TPCN2 (two pore segment channel 2)
- ROCK2 (Rho associated coiled-coil containing protein kinase 2)
- BDKRB2 (bradykinin receptor B2)
- HTR1D (5-hydroxytryptamine receptor 1D)
- HTR2B (5-hydroxytryptamine receptor 2B)
- HTR7 (5-hydroxytryptamine receptor 7)

Further genes annotated to more specific terms (14):
ATP2B4 EDN1 EDN2 EDN3 EDNRA EDNRB KCNMA1 MYLK NEUROG1 PTGER3 SCN11A SULF1 SULF2 TIFAB

Identifier: GO:0006939
Synonyms: visceral muscle contraction
Parent terms: is a muscle contraction
Child terms with annotated genes: tonic smooth muscle contraction (3); phasic smooth muscle contraction (9); vascular associated smooth muscle contraction (5); gastro-intestinal system smooth muscle contraction (5); urinary tract smooth muscle contraction (2); small intestine smooth muscle contraction (1)
